Organism: Homo sapiens
Source: ChEA3 tissue library, lymphatic
Content: genes co-expressed with the factor in samples of this tissue

Co-expressed genes (300):
AC007919.19, RP11-677N16.1, AC024067.1, RP11-611O2.2, FMO8P, RP4-800M22.2, RP11-326A13.3, RP11-568G11.5, KRT8P23, RP11-769N21.2, MARK2P9, CLEC4GP1, RP11-382D8.3, RP11-55K22.2, MTND5P25, RP11-101B14.4, SNRPCP4, RP11-269G24.7, RP11-330L19.2, NDUFB4P3, BNIP5, RP11-365D9.1, GOLGA2P4, RPL21P136, VN1R65P,
RP11-330M2.3, RPL12P21, RPL7P17, DCLK3, COX6CP17, IGKV7-3, RP11-1060J15.3, RP3-425P12.4, TRBV7-5, ATP5PBP1, CTB-179I1.2, RP11-101B14.1, HSPE1P11, RP11-568K15.2, RP11-597M17.3, AMD1P3, RAD51AP1P1, MTND2P19, FNDC7, TACR1, DPRXP4, AC125238.2, AC073476.1, RP11-349G13.1, AL590762.10,
QRFP, AC069542.1, RP11-17P16.2, CTD-2218G20.1, SMR3B, MTCO3P44, RP11-173A6.2, OR4D10, PLET1, SLC10A2, MTCO3P23, FBXO28, LRRC72, ANKRD31, CR1L, COX6B1P5, RP11-136I13.2, OR2D3, AC008759.1, FGFBP3, RPS3AP12, DDX11L8, MTCO1P4, RP11-330C7.4, CTD-2613O8.1,
MAGOH3P, RPS15AP16, RP11-820K3.4, RPL13P4, C4orf17, RPL23AP55, RPL35AP23, POLHP1, RP11-541E12.1, CROCCP5, CREG1, HSD3BP4, AP1B1P1, IGHV1OR16-3, FCF1P7, ZPLD1, NEFM, TUBB3P1, IL1RN, RP3-366N23.4, RP11-10D7.5, RPL13P6, RPS27P16, RP11-317B17.4, RP11-662B19.1,
OPN1LW, MTCO1P6, DYNLL1P2, BCLAF1P1, RP11-113K21.1, KCNJ9, RP11-170N16.2, FAF2P1, PCDHGB9P, RP11-405L18.4, CTD-2501B8.1, RGS7BP, NT5CP1, RP11-299J3.6, AOC2, DPY19L2P5, RP4-744I24.4, TRBV18, BOLA2P2, CDCA4P1, AC079781.7, HSPD1P6, CTD-2083E4.5, MTND5P33, RP11-292B8.2,
TRAJ35, ALX4, CA4, RP11-162G10.1, ZMYND19P1, RP1-128O3.5, ANKRD30BP1, GAPDHP59, BANF1P1, RSL24D1P11, B3GNT4, GJB7, RP11-231N9.1, TEX26, C7orf25, MMP19, ANGPTL7, IGBP1P1, DIO1, RP11-506B6.7, FPR3, FNIP2, ARB2BP, TRAJ29, RP11-587D21.1,
RPL23AP23, NT5C1B-RDH14, STAU1, HMGB1P20, IGHV5-78, PIWIL3, RBAK-RBAKDN, HNRNPA1P35, PDLIM1P4, SLC41A2, MITF, SLC22A2, IGHJ3, NUTM1, CDR2L, RP11-307O1.1, IGKV3D-7, SGSM1, RCVRN, FAM9A, RP11-1174L13.2, CCL28, AC011530.4, OR7A5, ITGB1BP2,
EREG, BRAF, IGKV3OR2-268, WI2-1896O14.1, SOX8, AL022345.7, SLC25A6P3, SSX6P, MTND4LP7, FRG2C, ZNF747, DEFB132, C16orf95, YBX1P8, RP11-320P11.1, FUT3, COQ10BP2, RP11-479I16.2, RPL5P30, TMEM178B, CEACAMP3, SPATA32, UNC13C, PDZD9, TRAJ2,
OLR1, GDF5-AS1, TRAJ21, DNAJC19P5, MTND1P8, RUSC2, ACBD5, FTLP6, RP11-665C16.1, REDIC1, DDX11L5, AC005154.8, TRAJ46, AC074338.4, CTB-23I7.1, ELOCP19, AC073072.1, DRC3, FFAR4, MTND1P11, TMEM51, IGLV3-16, DSC1, LCA5, RIBC1,
RP11-289A15.1, RP11-332O19.2, NPM1P26, RP11-766H1.1, CH17-224D4.2, YRDCP1, HECW1, HMGB1P44, LGMN, OR5K2, ABLIM3, SLC30A2, B4GALT1, CSRNP2, SLC17A7, RPL35P3, RP11-271C24.3, CNTN2, KCNK5, NT5CP2, TRAJ32, ZNF736P9Y, RPS20P4, TOMM34, WFIKKN2,
SLC11A2, IGKV3-20, ZNF775, NT5DC3, KCTD9P4, DUXAP7, RPL23AP30, TRAJ37, RP11-18B3.2, GATM, MPL, OR7E93P, TRBJ2-2, ABCA1, PRDX3P1, VSIG2, CLLU1, TXNL4B, RPL39P31, RP13-15M17.1, ZNF486, IGKV6D-41, RP11-389O22.5, IGHV6-1, AC011933.2,
RP11-231P20.6, RP11-649E7.8, TRAV38-2DV8, SMIM17, FER1L4, FCF1P2, ALOX12B, NET1, FAM89A, RPS16P5, LHFPL2, CNRIP1, AKAP11, RP11-697E2.7, GRIN2D, GJC1, OVCH1, MRPL53P1, IGKV6D-21, TRIM33, FZD5, PPARG, AC019084.7, AC005086.1, PROK2

Transcription factor: DLX5 (distal-less homeobox 5)
